Organism: Caenorhabditis elegans
Source: WormEnrichr library Phenotypes WormBase 2018
Set type: genes associated with a phenotype

Genes (51):
- ain-1 (ALG-1 INteracting protein)
- alg-1 (Protein argonaute-1)
- atg-3 (Ubiquitin-like-conjugating enzyme ATG3)
- B0207.6 (GPN-loop GTPase 2)
- C05G5.7 (uncharacterized protein)
- C15C6.1 (uncharacterized protein)
- col-19 (Cuticle collagen 19)
- cul-1 (Cullin-1)
- daf-12 (Nuclear hormone receptor HR3;Nuclear hormone receptor family member daf-12)
- dcr-1 (Death-promoting deoxyribonuclease)
- dre-1 (F-box domain-containing protein;F-box protein dre-1)
- elt-1 (GATA-type domain-containing protein;Transcription factor elt-1)
- F56B3.4 (RNA polymerase II-associated protein 1 N-terminal domain-containing protein;RPAP1_N domain-containing protein)
- grd-2 (Ground-like domain-containing protein)
- grd-4 (Ground-like domain-containing protein)
- hbl-1 (C2H2-type domain-containing protein;Hunchback-like protein)
- ipla-1 (Intracellular phospholipase A1)
- let-526 (ARID domain-containing protein)
- let-7 (ncRNA)
- let-92 (Serine/threonine-protein phosphatase 2A catalytic subunit)
- lin-42 (PAS domain-containing protein;Period protein homolog lin-42)
- madf-3 (Alcohol dehydrogenase transcription factor myb/sant-like protein)
- mec-7 (Tubulin beta-1 chain)
- ncbp-1 (Nuclear cap-binding protein subunit 1)
- ned-8 (Ubiquitin-like protein NEDD8)
- nhr-25 (Nuclear hormone receptor family member nhr-25)
- orc-1 (Origin recognition complex subunit 1)
- orc-2 (Origin recognition complex subunit 2)
- orc-4 (ORC (Origin Recognition Complex) subunit)
- pash-1 (DRBM domain-containing protein)
- phkg-1 (Protein kinase domain-containing protein;phosphorylase kinase)
- pop-1 (Protein pop-1)
- ptr-1 (SSD domain-containing protein)
- ptr-20 (SSD domain-containing protein)
- puf-9 (PUM-HD domain-containing protein)
- rbm-28 (RRM domain-containing protein)
- rbm-39 (RRM domain-containing protein)
- rbx-1 (RING-box protein 1)
- rbx-2 (RING-box protein 2)
- sea-2 (Signal element on autosome protein 2)
- skr-1 (Skp1-related protein)
- skr-18 (Skp1-related protein)
- spd-1 (Protein regulator of cytokinesis 1)
- ubc-12 (NEDD8-conjugating enzyme ubc-12)
- ula-1 (NEDD8-activating enzyme E1 regulatory subunit)
- unc-59 (Septin)
- wrt-1 (Warthog protein 1 N-product)
- xpd-1 (General transcription and DNA repair factor IIH helicase subunit XPD)
- xpo-1 (Exportin-1 C-terminal domain-containing protein;Importin N-terminal domain-containing protein)
- Y87G2A.1 (uncharacterized protein)
- zag-1 (Zinc finger E-box-binding homeobox protein zag-1)

Gene set: breaks in alae WBPhenotype:0000280
